Phenotype: cell cell contacts abnormal
Species: Caenorhabditis elegans
Database: WormBase phenotype annotations
Description: Cell-cell contacts are abnormal, compared to control animals.
Identifier: WBPhenotype:0002404
Parent terms: is a cell morphology variant
Child terms with annotated genes: cell cell contacts abnormal early emb (37)

Genes whose perturbation gives this phenotype (6):
- mab-20 (Semaphorin-2A): (allele) WBPaper00040551
- plx-2 (Plexin-2): (allele) WBPaper00040551
- prkl-1 (LIM zinc-binding domain-containing protein): (allele) WBPaper00051142
- sax-3 (Protein sax-3): (allele) WBPaper00051142
- vab-1 (Ephrin receptor 1): (allele) WBPaper00040551
- vang-1 (Vang-like protein): (allele) WBPaper00051142

Further genes annotated to more specific terms (37):
cin-4, cyp-31A2, ddx-23, dli-1, hmr-1, ify-1, let-99, lig-1, lin-5, mbk-2, mcm-5, mei-1, mel-28, mex-6, mix-1, npl-4.1, npl-4.2, pold-1, pri-2, prp-38, puf-3, ran-1, ran-3, rfc-1, rfc-3,
rfc-4, rnr-1, rpa-1, rpb-11, rsa-1, sart-3, sld-2, T24C4.5, tat-5, top-2, Y52B11A.11, zyg-11
